Organism: Homo sapiens
Source: Harmonizome dataset GO Biological Process Annotations 2015
Set type: biological process

Genes (17):
- CXCR3 (C-X-C motif chemokine receptor 3)
- CCL3 (C-C motif chemokine ligand 3)
- CX3CL1 (C-X3-C motif chemokine ligand 1)
- PIK3CG (phosphatidylinositol-4,5-bisphosphate 3-kinase catalytic subunit gamma)
- CXCL13 (C-X-C motif chemokine ligand 13)
- XCL1 (X-C motif chemokine ligand 1)
- GAS6 (growth arrest specific 6)
- SAA1 (serum amyloid A1)
- PIK3CD (phosphatidylinositol-4,5-bisphosphate 3-kinase catalytic subunit delta)
- CXCL10 (C-X-C motif chemokine ligand 10)
- CXCL16 (C-X-C motif chemokine ligand 16)
- CXCL9 (C-X-C motif chemokine ligand 9)
- ADAM8 (ADAM metallopeptidase domain 8)
- CXCL11 (C-X-C motif chemokine ligand 11)
- CCR2 (C-C motif chemokine receptor 2)
- CKLF (chemokine like factor)
- CCL2 (C-C motif chemokine ligand 2)

Gene list: lymphocyte chemotaxis
The directed movement of a lymphocyte in response to an external stimulus. (Gene Ontology, GO_0048247)
Link: http://amigo.geneontology.org/amigo/term/GO:0048247
